Organism: Homo sapiens
Source: ChEA3 tissue library, pancreas
Content: genes co-expressed with the factor in samples of this tissue

Co-expressed genes (300):
ZNF143, ZNF184, RMND5A, RAP2A, KBTBD8, VCPIP1, THAP12, PARG, MIOS, ZNF484, ZNF45, TRIM23, ZNF28, OBI1, RPS6KC1, ZNF420, DDX6, DCUN1D1, ACAP2, RP2, GTF2E1, RNGTT, OSBPL11, CSNK1G3, AP4E1,
HMG20A, SHLD2, OSBPL8, LIN7C, SPAST, CARNMT1, RAPGEF6, ZFAND4, TBCEL, PAFAH1B2, ZNF468, SDE2, SGTB, ASB7, MARCHF7, ZNF569, AGTPBP1, DCLRE1A, ZBTB11, CUL5, ZNF304, FGFR1OP2, STAG1, ZNF227, THAP9,
RBBP5, ZNF180, ZNF525, RAB8B, ZNF267, ZNF624, ZNF14, SMU1, BIRC2, PIK3CA, GABPA, CEP120, PIKFYVE, ATG5, SP3, LARP4, ZZZ3, WAPL, MYNN, NSFP1, FAM114A2, STYX, MTM1, FAM169A, CDYL,
ZSCAN20, MIER3, EPS15, GTF2A1, OMA1, CTD-2245F17.3, TASOR, COP1, STX6, TRAPPC8, CRNKL1, RELL1, ZBTB1, CDC40, GPATCH11, CTDSPL2, SPTY2D1, AP1AR, RLIM, ZNF510, SBNO1, RRAS2, RHOT1, ZNF256, TRIM37,
ZNF17, SETX, SMARCA5, GCC1, ZBTB33, BTBD10, TBC1D12, ZNF449, TNPO1, NSUN3, ZNF146, TMEM135, TMX2P1, RDX, OPA1, FOXN2, ZNF805, SPOPL, NEDD1, PANK3, NUP58, FAM20B, POLR2M, URI1, MFAP1,
CDV3, EIF4B, VPS50, AZIN1, NCOA4, CHUK, TBC1D23, PPP6R3, ZNF148, VIRMA, ZFX, WDR47, DDX50, ACTR3, STRN, APPL1, RC3H2, RP11-438J1.1, ZBTB44, AL109923.1, CSNK1A1, SOCS4, SCYL2, SNX14, ATF2,
USP12, ZNF770, TTC33, LYSMD3, ZMYM4, ZNF625-ZNF20, CAND1, DCP2, FAM76B, UHMK1, DCUN1D4, SAR1A, ABRAXAS2, ZNF112, SETD3, RABEP1, NXT2, EIF3E, EXOC6B, RNF20, RP11-113D6.10, MOB1A, SRBD1, UBE2W, AL022067.1,
CNOT6L, RAB30, TMLHE, GPBP1L1, MAN1A2, ZCCHC7, ANKRD13C, RBM27, CEP70, ZNF418, POT1, WDR36, NUP133, HPS3, ZNF879, MIER1, SRFBP1, MFN1, AGPS, WDCP, COPS2, ZNF613, AKAP10, TMEM170B, DMXL1,
TAF13, RNF169, CLPX, BLOC1S5, PPP3R1, MINDY3, UBA2, ZNF816, FBXO38, ZBTB6, DCAF17, PTP4A2, CREB1, PPP4R2, NMD3, ARMC8, BZW1P2, DDX59, AMD1, MRPS31P4, NBAS, HIPK3, WASHC4, CCNT1, ZMAT2,
HLTF, DYNC1LI1, TOMM70, CDK17, ZSCAN12, ST8SIA4, CASP3, DNAJA2, ALKBH8, TCEA1, SIRT1, ZNF354C, PPP1CB, ZNF813, FBXW7, CAT, ZNF41, KLHL8, OTUD6B, MTNAP1, LIN54, VPS8, HMGN4, NACA, AAGAB,
ETV3, ANKRD40, EXOC5, EXOC8, ZNF81, PCTP, ZNF680, ASTE1, CEP85, SP4, EXOC6, BCL2A1, ZNF518B, FYTTD1, ZNF322, CCSAP, CRKL, CEBPZ, ZNF627, HBS1L, MTREX, RP11-717K11.2, ATL3, UBR2, CTR9,
AGGF1, TRUB1, TMTC3, RASSF3, CDKAL1, NCOA3, ZNF79, GTF2H1, DYRK1A, PRIMPOL, ATP7A, RBM15, ZNF155, CDC42, CSTF2T, RRN3, MGA, MFAP3, RPS3A, NUP50, METTL25, ZUP1, KCTD20, MAP2K4, IPMK

Transcription factor: ZNF845 (zinc finger protein 845)
